UBTF CH12.LX mm9
Mus musculus, Enrichr library ENCODE TF ChIP-seq 2015

Set type: target genes near binding peaks of a transcription factor in ChIP experiments
Resource: http://genome.ucsc.edu/ENCODE/downloads.html

Genes (2000):
Trp53inp2, Prps2, Ggact, Cnot8, Cdk5rap2, Foxm1, Hddc2, Mapk9, Zfp560, Rnf41, Accs, Sos2, Arl15, Trappc13, Klhdc1, Smyd5, Rplp1, Map7d1, Rabgap1, Pgls, Iah1, Suv39h2, Dusp5, Fam20b, Arl5a,
Rpph1, Trim62, Map3k14, Fbxo38, Clcn3, Asap2, Gps1, F3, Eef1akmt2, Vps37c, Phtf1os, Fdx2, Pomp, Pole, Fbxl5, Slc18a1, Med12, B3galnt2, 1600023N17Rik, Ube2f, Lmtk2, Itga3, Tmem51os1, Kansl1, Sec31a,
Lrrc75a, Paics, Mrpl16, Cnst, Gsap, Tsen54, Rbm22, Supt16, Rbbp4, Clk2, Mipep, Hs3st1, Tnfrsf25, Dpp9, Vps29, Yae1d1, Psen1, Txnrd2, Rnf6, Pmpca, Mnt, Eif2b3, Cux1, Pex3, Camk2n1,
Zfp322a, Coa6, 5730409E04Rik, Samd4, Romo1, Dyrk1a, Zfp69, Slc50a1, Tmem126a, Xpa, Malsu1, C920021L13Rik, Ppat, Rps10, Tpra1, Tmem121b, Ptpn21, Zfc3h1, Ezr, Otub1, Fads6, Gsn, Mindy3, P3h1, Pgm1,
Gm20604, Cstb, Caprin2, Tmtc1, 1810055G02Rik, Rnf166, Mob1a, B3glct, Gpsm2, Setdb2, Nceh1, Ndrg1, Tsga10, Ttc7b, Pkib, Naa25, Stag2, Arl2bp, Rab8b, Rflnb, Ncapg, Impa1, Zbtb44, Sptan1, Psip1,
Pwwp2b, Slc16a14, F2r, Mapkapk5, Brms1l, Mob3b, Nop2, Bard1, Eif4g2, Nkd1, Peds1, Atxn1, Zfp821, Rcc2, Pggt1b, 5730455P16Rik, Cwc15, Pstpip2, Ankib1, Bzw1, Nedd4l, Tmem191, Snn, Chchd7, Usp27x,
Tet3, Gdpd5, Wdr20, A930018P22Rik, Rnf139, Msmo1, Tspan2os, Slc35a3, Apip, Cisd2, Ebag9, Hnrnph1, Lsm14a, Kmt5a, Sppl2a, Pigb, Rps6ka3, Usp42, Stard3nl, Rnf170, Scaper, Prep, Fam171b, Calhm2, Slc61a1,
Entpd4, Adrm1, Vdac3, Med14, Hyou1, Zfp39, Uspl1, Dus4l, Uchl5, Sertad2, Uba6, Calcrl, Thumpd3, Usp36, Srr, Cdk5rap1, Ppp1r12a, Ubxn2a, Rela, Nupr2, Vamp2, Prelid1, Agpat2, Slc25a36, Ints5,
Pitpna, Ccnl1, Abhd12, Reep2, Rps27l, Arl8b, Trmt1l, Gyg1, Adap1, Rnf145, Gcn1, Rnf185, Ube2e3, Slc41a1, Naaa, Dedd, Mrps7, Ak3, H3f3a, Dazap1, Ywhag, Gm2a, Dync1li1, Ccdc69, Zpbp,
Swt1, Vasn, Ube2v1, Hnrnph3, Rpl15, Zfp709, Aaas, Ssh2, Phgdh, Zfp786, Optn, Dock9, 1700034H15Rik, D030056L22Rik, Mcat, Bpi, Slc39a4, Gemin7, Fam149b, Trp53rkb, Frmpd1, Serinc5, Kbtbd7, Kif1c, Fam133b,
Mmgt2, Noxo1, Gsdmd, Gm10785, Katna1, Snd1, Cep350, Ap1g1, Txn2, Pgrmc1, Ndufa10, Ndufa1, Zbtb33, Pard3b, Fxr1, Rpap3, Pgm3, Atp8b2, Acvr2a, G2e3, Ist1, 5830428M24Rik, Xpot, Nelfe, Fbxo11,
Cpt1a, Trim8, 2810025M15Rik, Kif1b, Actb, Manba, Brap, Cyria, Adamtsl5, Ufl1, Mad2l1, Vcf2, Atg16l1, Cdh24, Tmem214, Rhno1, Erbin, Adgrb2, Ppp3ca, Eif4e2, Tesk2, Zfyve16, Neurl1b, Mras, Gpam,
Chd9, Mtmr9, Prcc, Ddx6, Arln, AI506816, Apeh, Ccdc137, Zswim6, Igsf3, Erp44, AI118078, Rfng, Aldh5a1, Ezh2, Hras, Hps5, Mrpl13, Vcpkmt, Grcc10, Foxo3, Ets1, Ube3d, Afap1l1, Dcph1,
Eef2kmt, Golga4, Notch2, Hoxa3, Pigq, Atp5pf, Chek1, Vamp1, Nckipsd, Zfp36l2, Ube2d-ps, L2hgdh, Ube2g2, Ppip5k2, Srsf10, Tstd2, Gpat3, Abhd17b, Parm1, Far1, Zfp451, Csnk1e, Cfap418, Herc2, Zdhhc17,
Rpl12, Elovl1, Zbtb43, Tmem117, Dock10, Sav1, Rad54l2, Pou2af1, Edf1, Spg11, Inava, Vps13a, Smarcc2, 4921524J17Rik, Dcaf11, Iqcb1, Sema6c, Cdc42se1, Il10ra, Tnpo1, Chd1, Trappc8, Clip1, Kcnh4, Cbx8,
Ivns1abp, Prkcg, Il15, Suco, Spsb1, Map3k12, Maff, Atg3, Arhgap39, Dancr, Anxa11, Cdk2, Rhbdd3, Rrp15, Mcur1, Sec14l1, Drap1, Herpud1, Psmb8, Txlng, Tfdp2, Mtbp, Abca3, Ctsa, H2bc3,
Natd1, Leprotl1, Fip1l1, Mpc2, Srrt, Gipc3, Itga8, Eif4h, Cklf, Zfp637, Clstn1, Xrn2, Hbegf, Msi2, Il1rap, Cmpk2, Aacs, Traf5, Tma16, Mir207, Rundc3a, Bclaf1, Naa50, Sh3rf1, Cry2,
Isl2, Btbd8, Slc9b2, Ccny, Foxj2, Clcn4, Celf5, Klf6, 9930012K11Rik, Kctd11, Gxylt1, Zfp362, Thra, C130036L24Rik, Ecd, Trp53i11, Lrpap1, E2f7, Atp8a1, Tent4b, Rad52, Ttc3, Rrm2b, B230219D22Rik, Ptar1,
Tada2b, Polg2, Ubac1, St8sia4, Ppp6r2, Ift25, Ipo7, Dmxl1, Rgs10, Grpel2, Frs3, Casd1, Casp8ap2, Dennd6b, Gdi2, Snord37, Cntrl, Tent4a, Dcaf5, Tapt1, Rexo5, Orc4, Nol12, Snx24, STXBP3A,
Mtln, Senp5, Arl4c, Amigo1, Phospho1, Bmp1, Nup35, Gramd1b, Wdr48, St3gal5, Slc19a2, Hexa, Depdc7, Csk, Scyl3, Rel, Slc43a3, Mob2, Pheta1, Myo1g, H2bc12, Htt, Abi2, Gtf3c3, Csrp1,
Exoc8, Hectd3, Etnk1, Gdpd1, Ndufaf3, Psma2, Clasp2, Rnf7, Eif3i, Ap1ar, Igf1r, Dtwd2, Gm6644, Afap1l2, Plcl1, Plekhh2, Mink1, Foxs1, Rimkla, Cd2ap, Mcub, Ddx20, Stx6, Gm5464, Atxn2,
Arhgap17, Eif3c, Fzd7, Iqgap2, Bcl2l13, Galc, Ccdc127, Dtwd1, Cyb5r3, Eci1, Brd9, Clip2, Vamp3, Pi4k2a, Rab12, Utp15, Caskin1, Reps1, Sp3, Lypla1, Dnmt3a, Id3, 1700012D01Rik, Slc7a6os, Tent2,
Fmn2, Coq9, Ero1a, Tmem68, H2ac20, Cables2, Ccdc88a, Bbc3, Cep68, Poli, Stat1, Rps19bp1, 9230116N13Rik, Fa2h, Esyt2, Mthfd2l, Sesn2, Tmem50a, Sync, Dsn1, Nup50, Lrba, Fgd1, Gpatch3, Gm11110,
Ndufaf6, Otud4, Ado, Gphn, Slc25a12, Casc3, Hnrnpr, Trmu, Psma7, Osbpl8, Gm6981, Igsf11, Irak2, Wnt11, Setd7, Lyl1, Etohd2, Hibadh, Ccnq, Chchd4, Jpt1, Nop9, Socs3, Ippk, Carinh,
Slx1b, Pxn, Ptpn7, Fam120c, Fam167a, Khdc4, Ctdspl2, Stx11, 4930429B21Rik, P2ry2, Tyw5, Chrnb2, Traf2, Nsun7, Nfatc1, Micu3, Ptp4a2, B4galt7, Zfp395, Smyd4, Ssx2ip, Zbtb4, Prkacb, Capn1, Sec16a,
Snhg5, Ctxnd1, Cask, Psmg1, Rpap2, Vash1, Hipk1, Cbl, Il4i1, Glipr2, Acbd3, Reep3, Dapk2, Cdip1, Agps, Mmd, Pkn2, Brd3, Prpsap1, 0610039K10Rik, Sack1g, 2810408M09RIK, Cdh22, 1110006O24Rik, Ythdc1,
Sall3, Mpnd, Faim, Pear1, Slc35a5, Tmem120b, Tbcc, H2bc21, Smg6, Dido1, Mboat1, Nbeal2, Ccm2, Bola3, Ythdc2, Cldn25, Naxe, Grin2d, Tnfrsf8, Tmem65, Dusp23, Slc48a1, Kras, Setd1b, Il6st,
Creg1, Mccc1, Carm1, Suox, Fus, Ackr3, Taf3, Carf, Amer3, Elf1, Rad23b, Elovl7, Inpp5e, Osbpl6, Asb13, Ankrd52, Prkcz, Glrx5, Trmt10c, Slc25a46, Pnn, Rps20, Hspa4, Dock11, Mtx1,
Echdc2, Trim44, 4930556M19Rik, Asic1, Cfap298, Dhrs7, Nckap1, Prkag3, Tial1, Lztr1, 4930453N24Rik, Gba2, Zc3hav1l, Fam120a, Nr2c1, Psmd14, Tdrd3, Plod1, Zfp664, Fech, Rxylt1, Hook3, Trappc5, Gprc5a, Carmil3,
Nsl1, Lyar, Rnf2, Stradb, Ap2b1, Abcd3, Ntan1, Caskin2, Ficd, Dmac2l, Tbpl1, Arrb2, Cul2, Rnf11, Vps37d, Spag5, Vac14, Trim68, Nde1, Ggct, Aak1, Foxj3, AK010878, Stx1a, 2300009A05Rik,
Akap10, Spg7, Suz12, Arap2, Ptpa, Git2, Rbm15b, Grhl1, Srsf2, Cep83os, Dnmbp, Smagp, 4632415L05Rik, Cbll1, Dnajc13, Rft1, Slc52a2, Cnot6, Prkab1, Zfp580, Zfp771, Cog8, Casp3, A430005L14Rik, Ppard, Rev1,
Ripk2, Clk4, Rdh14, Dgcr8, Rfx7, Smpd3, Dhcr24, Mob4, Ep300, Decr1, Rilpl1, Il2rb, Blmh, Srsf11, Cdk5r2, P4htm, Fyttd1, Mlycd, Tsen15, Stat3, Pelp1, AA414768, AI413582, Slc22a15, Pdhb,
Farp2, Zfp777, Map4k4, Tmco1, Ascc3, Tmem9b, Srebf1, Add1, Tfam, Slc2a6, Tsku, Hltf, H2bc15, Hmgb3, Mbnl3, Cpne2, Fbxl4, Ciapin1, Hmgcr, Hdhd5, Smurf1, Ykt6, Nkiras1, Nr2f6, Hspa4l, Eif2b4,
Zdhhc7, Zc3h18, Fam13b, Adissp, Rcan3, Usp30, Arfgef1, Adgra2, Socs6, Tle4, Bphl, Arfgap1, Proser2, Map3k4, Sft2d2, Pamr1, Zfp251, Pkig, Adprh, Daxx, Pkd1, Ube3b, 4930567H12Rik, Syne3, Oxld1,
Vps13b, Serp1, Mocs3, Malt1, Tm2d3, Stx12, Pik3cb, Psd4, Map3k1, Rwdd2a, Golm1, 1700084E18Rik, Ern1, Dtd1, Lman2, Ywhah, Ralgps2, Itpkc, Trappc10, Otud1, Cpq, Amotl2, Sar1b, Slc25a30, Ap2a1,
Stard5, Rbm45, Wwp1, Cep63, Sccpdh, Cep120, Stk10, Rnf114, Rbm6, Kdelr2, Rnf44, Dnajc27, Dcakd, Hps3, Mtfr2, Tbc1d9b, Zfp748, Ifih1, Haus4, Map2k3os, Picalm, Zfp598, Arf1, Wdr89, Snx29,
Smpd1, Pdf, Gm4532, Zfp764, Rapgef6, Kyat3, Ubald1, Zc3hav1, Fgl2, Aven, Stx18, Rapgefl1, Gfer, Tbx15, BC048644, Ormdl1, Scaf8, Mrpl48, Xtbd1, 2610306M01Rik, Rock1, Thap12, Dnlz, Iqck, Slc75a1,
Smim15, BC005537, Gtf2ird2, Dynlt1b, Ccni, Klc2, 1500015A07Rik, Engase, H2-L, 1810024B03Rik, Pik3c2a, Slk, Zdhhc14, Zswim5, Vsig10, Fabp5, Ddx28, Ak4, Ccna2, Mtrf1l, Rell1, Nt5m, Cog5, Arhgef1, Ksr2,
Cacnb1, Edrf1, Usp46, Pisd-ps1, Emg1, Impa2, Antxr2, Sptlc1, Ankmy2, RAB1, Kcnk6, Pex13, Hmgxb3, Cstf2, Csrnp2, Tiparp, Rab24, Bicdl1, Rwdd3, Pdhx, Rgl1, Exosc8, BC029722, Arpc2, Kcnq5,
Dusp28, Bmpr1a, Chd7, Ripply3, Gnaz, Ralgapb, Prkca, Fkbp15, Nup210, Gpr132, Ldlrad4, Ydjc, Mast2, Dio1, Gna12, Ppp6r1, Crebl2, Zfp318, Nfatc2, Sfxn3, Klhdc10, Gpr162, 2310034G01Rik, Ptpn1, Atf5,
Gnptab, Zfyve21, Cacfd1, Agfg2, Orai1, E130308A19Rik, Sh3tc1, Ifnar1, Coa8, Saal1, Snx18, Rrm2, Cdkl5, Pcca, Osgin2, Ehmt1, Snapin, Scarna13, Gpsm1, Cbfa2t3, Dgkz, Grb14, Lzic, Nsfl1c, Twf1,
Fxr2, Akirin1, Tbc1d10c, Commd3, Rad51c, Ap2a2, Derl3, Med17, Nrep, Tbl1x, Slc16a1, Ptges3l, Pdk3, Grb2, Zfp568, Emc8, Csnk2a2, Plcg1, Pdpk1, Fam72a, Entr1, Tspyl3, Txndc11, Kdelr3, Dnaaf8,
H2-D1, Lrp10, Eapp, Mrps26, Pnrc2, Abl1, Avpi1, BC018507, Tanc2, Smad3, Atf1, Fbxw4, Fam219a, Bcap29, Perp, Invs, Gm10549, Nfkb2, Gltp, 2010109A12Rik, Baz2a, Tmem221, Ehd1, Rps6ka5, Plekhm3,
Tut4, A4galt, Plpp5, Ldb1, Ap3s2, Adss1, Plekha3, Ddost, Snrpd1, Repin1, Nfatc3, Hbq1b, D930048N14Rik, Arhgef28, Ranbp2, Ica1l, Anxa4, Atg2b, Rbm43, Shpk, Sec61a2, Ccdc134, H2bc14, Usp33, Selenoi,
2900005J15Rik, H2bc11, Smkr1-ps, Nacc1, Fkbp3, Isca2, Krit1, Rcor1, Lpin2, Ttc14, Noc4l, Atad1, Ctnnbip1, Hnrnpa0, Dand5, Thsd1, Atp13a2, Plk2, Snhg20, Mir762, Psmd6, Ucp2, Spryd3, Pdss2, Rsph3a,
Sec23b, Cdkl3, Arl8a, Met, Ip6k3, Acvr2b, Copb1, Hey2, Klhl36, Abhd10, 4930579G24Rik, Kif5b, Prkcd, 4930473A02Rik, Pphln1, Spart, Exosc4, Btg2, Pank2, Khnyn, Dusp22, Ndufc2, Banf1, Cdc73, Atp6v1e1,
Ss18l1, Rmi2, Fam220a, 4930577N17Rik, Traf6, Slc35g1, Zc3h7a, Psmd2, Rbm33, Cep131, Mtcp1, Cbarp, Zswim7, Noa1, Gnai3, Plagl2, Tnfrsf22, Phospho2, Hdac2, Vamp4, Zfp512, Sgcb, G630025P09Rik, Ppp3cc, Cct4,
Ttc19, Ankrd40, Myo9a, Dgat1, Chchd5, Mir3060, Slc25a40, Gskip, Fbxl12os, Zfp800, Dync2i2, Ppdpf, Slc9a7, Appl2, Cacnb2, Acot7, Spi1, Vps51, Dgka, Abcb4, Trim41, Hps6, Slc31a1, Kdm3a, Ublcp1,
A930001C03Rik, Clybl, Myh9, Arf3, Dnajb4, Rbl1, Myl12b, St3gal3, Rmi1, Zyx, Homer3, Sp4, Crocc, Pou2f1, Atxn7l3b, Mapk4, Slc35d1, Rpa1, Trappc6b, Smndc1, Efhd2, Pofut1, Atg10, Synrg, Socs4,
Wdr5, Rdh10, Pabpc1, L3mbtl3, Mcm6, Ypel1, Hus1, Fbxl8, Anapc1, Mrpl12, Birc3, Utp18, Ncln, Eif1ad, Taco1, Smg1, Lmnb2, Evpl, Nbeal1, Bscl2, Anks3, Neurl4, Atn1, Tet2, Tmem154,
Bbs7, Ankrd13c, Zfp574, Zbtb45, Prss23, Prkcq, Sh3bp5, Hic2, Anapc5, Napsa, Kctd10, Zfp346, Sh2b1, Arhgef40, Knop1, Ptcd2, Napa, Msh6, Setd2, S1pr1, Wdr62, Gnao1, Dock8, Cnot1, Zfp319,
Myo1c, Ddx51, Acad10, Dolk, Lbr, Tmf1, Ark2n, Cul4a, E2f8, Zfand4, Abca2, Pisd-ps3, Ulk1, Tspan33, Fanca, Gga2, Pitpnm1, C920006O11Rik, Smarcd1, Rnf113a1, Spcs1, Bmp2k, Tgs1, Pim3, Eloa,
Bacc1, Scarna17, Ano8, Sap30l, Mprip, 1700123O20Rik, Pigw, Tbc1d1, Rnft1, Sco1, Asb3, Gatc, Paqr3, Usp25, Bid, Cnbp, Oser1, Parp14, Mrpl41, Mrpl53, Etv4, Herc1, Rheb, Qdpr, Tango2,
Osbpl1a, Slc6a6, Zfp783, Afg2a, Hsd17b12, Klhl15, Ppig, Lpcat4, Armc1, Cdkn2aip, Phf19, Cnot2, Exoc2, Tacc3, Ppib, Socs5, Zfp292, Cd24a, Ncbp2, Cab39l, Tmcc1, Sacm1l, Mcrip2, Ncoa7, Slc2a8,
Zdhhc21, Fzd4, Phf11a, Fam171a1, Adora2b, Proser1, Dhx29, 2510002D24Rik, Mphosph8, Nap1l2, Zmiz2, Coro2b, Vax2, Man1a2, Mrtfb, Ccnyl1, Qser1, Fam53b, Tpp2, H2bc7, Fam114a1, Rabep2, Cth, Bltp1, Smyd2,
Hectd1, Tatdn3, Lrmda, Lrrc59, Ppp2r5b, Slc44a1, Apbb1ip, Mlkl, Mrps27, Tbk1, Ptpn12, H3c6, Them4, Ddx5, Marchf5, 2810013P06Rik, Dhrs13, Plek2, Fibp, Plk3, Fhdc1, Ube2r2, Lppos, Atp23, Kdsr,
Golt1b, Uap1l1, Nr4a2, Dna2, Commd1, Sar1a, Itgav, Panx1, Cnnm4, Fam219b, Akr1b1, Fktn, Smad2, Wdr91, Fubp1, St8sia6, Commd2, Cbr3, Mrpl58, Hsd17b11, Rwdd1, Tspan14, Sf3a3, Dvl3, Spata6l,
BC030867, Adpgk, D17H6S53E, Rhod, Stx7, Jph1, Gfm2, H2ac13, Vapa, Sorcs2, Ube2n, Dpagt1, Cib1, Sass6, Pdss1, S100a10, Ddx1, Pros1, Dicer1, Zfp143, Me2, Spry4, Vim, Ubl4a, Fbxo10,
Trmt6, Ubn1, Slc46a3, Phactr2, Gatd3a, Mff, Pgap6, Bod1l, Axin1, Ptpn11, Med13, Ubr7, Wnt10a, Retreg2, Ankra2, Orai3, S100pbp, Atic, Csgalnact2, Nxpe3, Jak3, Eloc, Hat1, Tmem120a, Phip,
Dnaja4, Mafb, Rps6, Lnx2, Abcd1, Syf2, Hpse, Rragc, Hcn3, Kdg4, Tnpo2, Ntn1, Leo1, Gm14207, Isy1, Wbp1, Rxrb, Pou2f2, Mcm3ap, Mir3069, Ccdc40, Prorp, Gcsh, Arfgap2, Lysmd2,
Pgbd1, Ddx55, Itgb3, Soat1, Zfp12, Arfip1, Ncbp2as2, Siah1a, Setd3, Scarb2, Dbf4, Tec, Klf4, Usp4, Fubp3, Amdhd1, Moap1, Arc, Tbl1xr1, Entpd7, Acaa2, Letmd1, Bag5, Atg4d, Zeb1os1,
Kctd3, Rer1, Lyset, Nhlrc2, Ccdc122, Ino80d, Hnrnpd, Mbd1, Lpcat1, Plekho1, Frs2, Ints12, Gm20257, Mtmr10, Irf1, Ubtd2, Nfs1, Adam9, Nemp1, Sh3pxd2b, Med13l, MIR5109, Mfsd12, Sdha, Mir142,
Nrros, Slc7a8, Gm10516, Tradd, Slc66a3, Aifm1, Stxbp5, Ptpn4, Tbc1d7, Ndufaf2, H4c1, 9330159M07Rik, Pstpip1, Nudt6, Zbtb49, Mrps16, Ero1b, Paxbp1, Fancm, Tnfrsf13c, Bnip3, Cox18, Tmem38a, Alcam, Adprm,
Helq, Cpap, Tmem51, Actr10, Ercc8, H3c8, Actn4, Hhip, Cebpd, Etv3, Prrc2a, Twf2, Dop1b, Tnpo3, Myo19, Eif4ebp1, Pms1, Nfil3, Cnnm2, AY074887, Flt4, Cox10, Cdk14, Pgd, Slc10a7,
Fmc1, Edn3, Klhl12, Gdap2, Rpp25l, Nipsnap2, 4930520O04Rik, Ccdc107, Zfpm1, Map3k7, Cyren, Rnf13, Elavl1, Tbc1d16, Trim59, 8430429K09Rik, Cltb, Camk1, Gpi1, Yes1, Gab2, Inpp5d, Foxp4, Ppfibp1, Krcc1,
Npsr1, Zfas1, Rnf34, Ptpru, Atg2a, Psma4, Tlcd3a, Ncf1, Bend5, Flt3, Trp53inp1, Tlk2, Tpt1, Erap1, Parl, Mfap3l, Zkscan6, Frat1, Chst10, Avl9, Psmd3, Gdi1, Dus2, Zfp236, Zbtb42,
Paf1, Dip2a, 1810014B01Rik, Ppcs, Jazf1, Naa60, Rtn4r, Wdr3, H2ac15, Depdc1b, Dapp1, Lxn, Mms22l, Ccnc, Ppil3, Gstcd, Gm16677, Nelfa, Taf2, Wbp4, Cad, Rnaset2a, Rasgef1a, Ccnt1, Dnaja2,
Eif1b, Mcu, Gars1, Paox, Map2k5, Srek1ip1, Itpr1, Trpm4, Slc7a5, Tmem42, Ep400, Ostm1, Gtf2b, Otulinl, Klc1, Card11, Nt5e, Slc9a8, Gnai2, Mob3c, Nsa2, Elp4, Fzd6, Tap2, Nptxr,
Lcorl, Tcea1, Asah1, Sort1, Med26, Cyfip1, Slc25a43, Fbxo22, Tppp, Sh3glb2, Dennd1b, Ago3, Rin3, Elac1, Ramp2, Ylpm1, Unc50, Zfp882, 5730522E02Rik, Kctd9, Cmc1, Pds5a, Batf, Ifngr2, Ube2d3,
Ccdc25, Ctps1, Csgalnact1, Polr3g, Plekhf2, Trip13, Neo1, Cmtm8, Bank1, Dr1, Snip1, Rgcc, Ephb4, Supt5, Anxa6, Mapkapk2, Nrdc, Ebf4, Uap1, Arhgap10, Abcc4, Wwc2, Pet117, Cdca7l, Vdac1,
Tmem86a, Cdr2, 2310057M21Rik, Atp5mc3, Slc25a51, Zhx3, Btbd1, Pgp, Zfp784, Olfml2b, Zkscan8, Rhou, 4930515G01Rik, Tyw3, Hyi, Spink10, Ccz1, Oga, Inf2, Actr2, Armc10, Snord55, Impdh1, Rgl2, Slc25a42,
Lmln, Cpsf2, Dusp1, Bloc1s6, Tmem131, Tigd2, Efr3b, Rreb1, Otud7b, Zcchc9, H2bc8, Dpy19l4, Pxylp1, Dld, Rmnd5a, Mrpl57, Mindy1, Gpatch8, Jdp2, Srrm2, Trnau1ap, Eme2, Mir1932, Tfg, H2bc4,
Ciz1, Snrnp200, Alyref, Jmjd6, Satb2, Wac, Arhgap33, Mex3b, Anapc11, Cpped1, MARC2, Zzef1, Tmem234, Grina, 4632427E13Rik, Donson, 1700001G11Rik, BC017158, Tefm, Ppm1h, Agk, Sf1, 2210408F21Rik, Tmem192, Dhrs1,
Heyl, Gps2, Hprt1, Eif2a, Ppp4r1, Taf10, BC051226, Etv6, Tuba1a, Gm14379, Ints10, Snapc2, Mpzl1, Trak2, Hspd1, Gmds, Dcp1a, Synj2, Hsd17b2, Ncbp1, Slc25a32, Lmbr1l, 4930539J05Rik, Dlgap3, Dap3, Bambi-ps1,
Tfcp2l1, Cog3, 1810062O18Rik, Clock, Pcyt1a, Tdp1, Scn3a, Pak2, Ddb1, Jrk, Cenpl, Mmaa, Rph3a, Ttc13, Papss2, Cd47, Cacna1g, Tspan15, Col23a1, Trp53bp2, Stat2, Ndufv2, Ralgps1, Adck2, Slc20a1,
Ahsa2, Ddi2, Plaat3, Phaf1, Gosr2, Rsad1, Nup58, Prnp, Cbx4, Mpv17l2, Psmc6, Mrps34, Lrig2, Arf2, 2810001G20Rik, Dlst, Hipk2, Snx9, Micu2, Trim67, Loxl4, Vps26c, Eif3m, Pxmp2, Tmem87b,
Appl1, Rtn4rl1, Cabyr, Ankrd9, Poldip2, Pbx3, Plscr3, AA543186, Xpo4, Dnajb14, Ccl25, Akap9, Arpc4, Ttll5, Rhoq, Enho, Pcmtd1, Lzts3, Galnt14, Wdr41, St3gal4, Lrrfip2, Fam131b, Wfs1, Erfe,
Llgl1, Prkaa2, Ppp2r5e, Crlf3, Lgals3bp, Znfx1, Vwa8, Nploc4, Nudt8, Virma, Ing5, Sike1, Bud31, Lrrcc1, Cdk6, Tgfb1, Slc35e3, Jak2, Cnih3, Vmp1, Gm4890, St6galnac4, Snrpe, Foxa3, Vamp5,
Ipmk, Ahr, Spast, Pigbos1, Pkp2, Ephx1, Scai, Strn, Lta, Fgd6, Klhl26, 4933408J17Rik, Meaf6, Usp1, Oip5os1, Bbs4, Kat14, Yars2, Sh2b2, Fbxo43, Gnb1l, Dll1, Tob2, Msto1, Tap1,
Vti1b, Sqle, Usf1, Pcgf2, Mir1893, Mmp28, Mical1, Zfp41, Ankle2, Ccno, Bcr, Arrdc1, Ypel2, Retreg1, Ttll12, Retreg3, Nrbp1, Bcl3, Rcan1, Zfp280b, Atp6v1h, Nucleolin
